Decreased acid ceramidase activity
Homo sapiens, Human Phenotype Ontology gene annotations

Identifier: HP:0034053
Parent terms: is a Abnormal circulating enzyme concentration or activity

Genes with this phenotype in their diseases (1):
- ASAH1 (N-acylsphingosine amidohydrolase 1): Farber lipogranulomatosis (OMIM:228000)
